# SCML4 (Scm polycomb group protein like 4)

Organism: Homo sapiens
Source: ChEA3 tissue library, liver
Content: genes co-expressed with the factor in samples of this tissue

Co-expressed genes (299):
SLFN12L, FCMR, IL16, TRAF3IP3, ITK, TRBC1, CD2, PTPRC, LAX1, IKZF3, SLAMF6, NLRC3, CYTIP, CD96, PRKCH, PARP8, SASH3, GIMAP7, LPXN, TRGC2, AOAH, RASSF5, ACAP1, KLRK1, APOBEC3G,
ALOX5AP, TRGV10, TIGIT, LAT2, TOMM20P2, PTPN22, GIMAP6, KLRB1, KLRF1, RP11-23J18.1, KLRD1, LCK, TRGV9, EOMES, CCL3, GPR171, PYHIN1, RP4-742C19.12, RASAL3, TMIGD2, PTPRCAP, FYN, SEPTIN1, TRBJ1-5, ARHGAP9,
PVRIG, ARHGAP30, SH2D1B, NCR1, CD3E, IL2RB, RCSD1, DENND2D, STAT4, COLQ, CD244, RHOH, GIMAP1, CD160, PTGDR, TRGV7, CD53, RASGRP1, PSTPIP1, KLRG1, RP11-402J7.2, RP11-705C15.2, ITGAL, SAMD3, PTPN4,
IPCEF1, FCRL3, IL12RB2, LCP1, RCBTB2, SLAMF7, ARHGAP25, SLA, CCL4, DUSP1, TRGC1, YPEL1, GZMA, CD247, MATK, TRAT1, SYTL3, RP11-277P12.6, CXCR6, RP11-1094M14.7, TRGV8, TMC8, DEF6, RAC2, FGD3,
HSH2D, PTGER4, SKAP1, RP11-167N4.4, CMC1, GZMOP, GBP5, TXK, GVINP1, PARVG, HCST, AC013264.1, NCR3, KLRC1, TBC1D10C, LY9, TRBJ1-1, FCRL6, IKZF1, TRBJ1-3, TRGJP2, IRF8, UBASH3A, TRBJ1-4, GZMK,
FASLG, GNGT2, TRBJ1-6, EMB, RUNX3, RP11-1094M14.8, TRBJ2-3, GIMAP1-GIMAP5, TNFSF8, PIK3CD, FTH1P22, ARHGAP45, TRDJ1, FOS, DUSP2, IFNL1, LCP2, CST7, JAKMIP1, TAGAP, IGHV1OR15-1, RP11-294C11.4, RGS1, MYBL1, CD300A,
ABI3, ARAP2, TRGJP1, CTD-2320J21.1, CLEC2B, SLC4A10, KIR2DL4, KLRC4-KLRK1, TRBJ2-4, PIK3R5, IL2RG, TOX, KRT73, RP11-95M15.2, TKTL1, MAP4K1, CORO1A, GSAP, TRDC, SH2D1A, AC004824.1, AC004824.2, PLCL2, SYK, GIMAP4,
KIR3DP1, CD69, TRBJ2-1, ARHGEF3, FGR, TMEM71, ITGB2, SIGLEC17P, CLNK, NMUR1, ZBP1, ANKRD44, ADGRE5, CYRIB, GPR174, CCDC69, RP11-452K12.6, CXCR4, HCLS1, CD38, SNX20, DOK2, PITPNC1, BET1P1, TYROBP,
TRBJ1-2, TRBC2, BCORP1, RNF125, SMAP2, TRBJ2-2P, RP11-182I10.2, PRKCQ, THEMIS2, RASA2, DENND1C, ETS1, SIGLEC7, NKG7, RP11-1252D15.1, RP11-693N9.2, ZFP36L2, TRBJ2-2, ZDHHC20P1, SIPA1, MBP, BTG1, CYFIP2, CCND3, APBA2,
KLRC3, KLRC4, STK10, MYO1F, S1PR5, IRF1, STK17A, SIRPG, RESF1, C1orf162, HLA-E, SH2D2A, FSD1, LSP1, SACM1L, ZNF831, WIPF1, HMGB3P32, PWWP2AP1, USP28, PIK3CG, ST8SIA4, GNG2, ZAP70, PIK3IP1,
MYLIP, INPP4A, IL18RAP, INPP5D, GPR65, PTPN6, IL10RA, RBL2, RP4-738P11.4, SRSF5, S1PR4, PPP1R16B, CARINH, CTSW, RASSF1, LINGO3, SIDT1, GPR18, TRBJ2-7, ZFP36, GFOD1, FCER1G, BIN2, PATL2, RP11-493E3.2,
RPL21P123, XCL1, TRDJ4, P2RY10, DOCK10, GFI1, ARID5A, TRAJ48, MAT2B, E2F3P1, RP11-686D22.10, PEBP1P3, CARMIL2, DOCK2, TRGJP, IL23R, KLRC2, PTGER2, STK17B, MCTP2, NFKBIA, HNRNPA1P70, YWHAQP6, GZMM
